positive regulation of Arp2/3 complex-mediated actin nucleation
Drosophila melanogaster, Gene Ontology annotations

Any process that activates or increases the frequency, rate or extent of Arp2/3 complex-mediated actin nucleation.

Identifier: GO:2000601
Synonyms: positive regulation of actin filament branch nucleation; positive regulation of branched actin filament nucleation
Parent terms: is a regulation of Arp2/3 complex-mediated actin nucleation; is a positive regulation of actin nucleation
Regulates: positively regulates Arp2/3 complex-mediated actin nucleation
Aspect: biological process
Evidence codes: IBA biological aspect of ancestor; IDA direct assay; IMP mutant phenotype

Genes annotated directly (4):
- nwk (nervous wreck): involved in, IDA PMID:27601635
- SCAR (SCAR): involved in, IBA
- Cortactin (cortactin): involved in, IMP PMID:31164339
- Naus (Nausicaa): involved in, IMP PMID:31164339
